abnormal nucleus organization
Schizosaccharomyces pombe, PomBase single-locus phenotype annotations

A cellular process phenotype observed in the vegetative growth phase of the life cycle in which nucleus organization is abnormal. Nucleus organization results in the assembly, arrangement of constituent parts, or disassembly of the nucleus.

Identifier: FYPO:0000810
Synonyms: abnormal nuclear organization; abnormal nucleus organisation; abnormal nucleus organization during vegetative growth
Parent terms: is a abnormal cellular component organization during vegetative growth
Child terms with annotated genes: abnormal nuclear envelope organization (6)

Genes whose perturbation gives this phenotype (1):
- crm1 (karyopherin/importin beta family nuclear export signal receptor Crm1): crm1-809 (amino_acid_mutation, Not assayed or wild type, microscopy) PMID:9368044

Further genes annotated to more specific terms (6):
apq12, ase1, cmp7, did4, imp1, ptp4
